# Excitatory neuron, Brain

Organism: Mus musculus
Source: CellMarker 2.0
Tissue: Brain
Condition: normal

Marker genes (10):
- Syt1 (synaptotagmin I): experiment (PMID 32221280)
- Neurod2 (neurogenic differentiation 2): experiment (PMID 33484631)
- Neurod6 (neurogenic differentiation 6): experiment (PMID 30635555)
- Satb2 (special AT-rich sequence binding protein 2): experiment (PMID 32866962, 34650268)
- Slc17a6 (solute carrier family 17 (sodium-dependent inorganic phosphate cotransporter), member 6): experiment (PMID 34942400)
- Cux2 (cut-like homeobox 2): experiment (PMID 32866962)
- Slc17a7 (solute carrier family 17 (sodium-dependent inorganic phosphate cotransporter), member 7): experiment (PMID 34719691, 34861977)
- Sv2c (synaptic vesicle glycoprotein 2c): experiment (PMID 34650268)
- Tbr1 (T-box brain transcription factor 1): experiment (PMID 34719691)
- Snap25 (synaptosomal-associated protein 25): experiment (PMID 32221280)

Cell Ontology: CL:0008030
Papers: Single-cell transcriptomic analysis of mouse neocortical development. Nature communications 2019 (PMID 30635555) | Human iPSC-derived mature microglia retain their identity and functionally integrate in the chimeric mouse brain. Nature communications 2020 (PMID 32221280) | Neurotoxic microglia promote TDP-43 proteinopathy in progranulin deficiency. Nature 2020 (PMID 32866962) | Differential encoding in prefrontal cortex projection neuron classes across cognitive tasks. Cell 2020 (PMID 33338423) | Changes in genome architecture and transcriptional dynamics progress independently of sensory experience during post-natal brain development. Cell 2021 (PMID 33484631) | Cell segmentation in imaging-based spatial transcriptomics. Nature biotechnology 2021 (PMID 34650268) | Comprehensive analyses of RNA-seq and genome-wide data point to enrichment of neuronal cell type subsets in neuropsychiatric disorders. Molecular psychiatry 2021 (PMID 34719691) | Chronic Stress Induces Coordinated Cortical Microcircuit Cell-Type Transcriptomic Changes Consistent With Altered Information Processing. Biological psychiatry 2021 (PMID 34861977)
